# Breast (part 2 of 4)

Organism: Homo sapiens
Source: Enrichr library Jensen TISSUES
Set type: genes or proteins expressed in a tissue or cell type
Resource: http://tissues.jensenlab.org/

Genes, continued:
EDNRA, EDRF1, EEA1, EED, EEF1A1, EEF1A2, EEF1AKMT1, EEF1AKMT2, EEF1AKMT3, EEF1B2, EEF1D, EEF1E1, EEF2, EEF2K, EEF2KMT, EEFSEC, EEIG2, EFCAB10, EFCAB12, EFCAB13, EFCAB14, EFCAB3, EFCAB5, EFCAB6, EFCAB7,
EFCAB8, EFCC1, EFEMP1, EFEMP2, EFHC1, EFHD1, EFHD2, EFL1, EFNA1, EFNA2, EFNA4, EFNA5, EFNB1, EFNB2, EFNB3, EFR3A, EFR3B, EFS, EFTUD2, EGF, EGFR, EGLN1, EGR1, EGR3, EGR4,
EHBP1, EHBP1L1, EHD1, EHD2, EHD3, EHD4, EHF, EHHADH, EI24, EID2, EID2B, EIF1AD, EIF1AX, EIF1AY, EIF2A, EIF2AK1, EIF2AK2, EIF2AK3, EIF2AK4, EIF2B1, EIF2B2, EIF2B3, EIF2B4, EIF2B5, EIF2D,
EIF2S1, EIF2S2, EIF2S3, EIF3A, EIF3B, EIF3C, EIF3CL, EIF3D, EIF3E, EIF3F, EIF3G, EIF3H, EIF3I, EIF3J, EIF3K, EIF3L, EIF3M, EIF4A1, EIF4A2, EIF4A3, EIF4B, EIF4E, EIF4E1B, EIF4EBP1, EIF4EBP2,
EIF4EBP3, EIF4ENIF1, EIF4G1, EIF4G2, EIF4G3, EIF4H, EIF5, EIF5A, EIF5A2, EIF5B, EIF6, EIPR1, ELAC2, ELAPOR1, ELAVL1, ELF1, ELF2, ELF4, ELK1, ELK3, ELK4, ELL2, ELL3, ELMO2, ELMO3,
ELMOD1, ELMOD2, ELMOD3, ELOA, ELOA2, ELOA3BP, ELOA3P, ELOF1, ELOVL1, ELOVL2, ELOVL3, ELOVL5, ELOVL6, ELOVL7, ELP1, ELP2, ELP3, ELP4, ELP5, ELP6, ELSPBP1, EMC1, EMC10, EMC2, EMC3,
EMC7, EMC8, EMC9, EMCN, EMD, EME1, EMID1, EMILIN1, EMILIN2, EMILIN3, EML1, EML2, EML4, EML5, EMP2, EMSY, EMX1, EN1, EN2, ENAH, ENC1, ENDOD1, ENDOG, ENG, ENGASE,
ENHO, ENKD1, ENO1, ENO2, ENO3, ENO4, ENOSF1, ENOX1, ENOX2, ENPEP, ENPP1, ENPP2, ENPP4, ENSA, ENTHD1, ENTPD1, ENTPD2, ENTPD4, ENTPD5, ENTPD6, ENTPD8, ENTR1, ENTREP1, ENTREP2, ENTREP3,
ENY2, EOGT, EOLA1, EOMES, EP300, EP400, EPAS1, EPB41L1, EPB41L2, EPB41L4A, EPB41L4B, EPC2, EPCAM, EPCIP, EPG5, EPGN, EPHA1, EPHA10, EPHA2, EPHA3, EPHA6, EPHA7, EPHA8, EPHB2, EPHB3,
EPHB4, EPHX2, EPHX3, EPHX4, EPN3, EPO, EPRS1, EPS15, EPS15L1, EPS8, EPS8L1, EPS8L2, EPS8L3, EPSTI1, EPX, EPYC, ERAL1, ERAP1, ERAP2, ERBB2, ERBB3, ERBB4, ERBIN, ERC1, ERC2,
ERCC1, ERCC2, ERCC3, ERCC4, ERCC5, ERCC6L2, EREG, ERG, ERG28, ERGIC1, ERGIC2, ERGIC3, ERH, ERI1, ERI2, ERI3, ERICH4, ERICH5, ERICH6B, ERLEC1, ERLIN1, ERLIN2, ERMAP, ERMARD, ERMP1,
ERN1, ERN2, ERO1A, ERO1B, ERP29, ERP44, ERRFI1, ESAM, ESCO1, ESD, ESF1, ESPL1, ESPN, ESPNL, ESR1, ESR2, ESRP1, ESRP2, ESRRG, ESS2, ESYT1, ESYT2, ESYT3, ETAA1, ETF1,
ETFA, ETFB, ETFBKMT, ETFDH, ETHE1, ETNK1, ETNK2, ETV3, ETV4, ETV5, ETV6, EVA1B, EVA1C, EVC, EVC2, EVI2A, EVI2B, EVI5, EVI5L, EVL, EVPL, EVX2, EWSR1, EXD1, EXD2,
EXD3, EXO5, EXOC1, EXOC3-AS1, EXOC3L1, EXOC3L2, EXOC3L4, EXOC4, EXOC5, EXOC6, EXOC6B, EXOC7, EXOC8, EXOG, EXOSC1, EXOSC10, EXOSC2, EXOSC3, EXOSC4, EXOSC7, EXOSC8, EXOSC9, EXPH5, EXT1, EXTL1,
EXTL2, EXTL3, EYA2, EYA4, EZH2, EZR, F11R, F2, F2R, F2Z313, F2Z352, F2Z353, F3, F5, F5H2M6, F5H898, F6X152, F7, F8, F8A2, F8WD29, F8WER4, FAABTP, FAAH, FAAH2,
FAAP100, FAAP20, FAAP24, FABP12, FABP4, FABP5, FABP7, FADS1, FADS2, FADS3, FAF1, FAH, FAHD1, FAHD2A, FAHD2B, FAIM, FAM107B, FAM110B, FAM110C, FAM110D, FAM111A, FAM111B, FAM114A2, FAM117A, FAM117B,
FAM120A, FAM120AOS, FAM120B, FAM120C, FAM124A, FAM131A, FAM131B, FAM131C, FAM135A, FAM135B, FAM13A, FAM13C, FAM149A, FAM149B1, FAM151B, FAM153A, FAM153B, FAM153CP, FAM156A, FAM161A, FAM161B, FAM167A, FAM167A-AS1, FAM167B, FAM169BP,
FAM170A, FAM170B, FAM171A1, FAM171A2, FAM171B, FAM174A, FAM174B, FAM174C, FAM180A, FAM180B, FAM182B, FAM184A, FAM184B, FAM185A, FAM186A, FAM186B, FAM187B, FAM193B, FAM194C, FAM199X, FAM204A, FAM209A, FAM20A, FAM20B, FAM216A,
FAM216B, FAM217A, FAM217B, FAM219A, FAM21D, FAM221A, FAM221B, FAM222B, FAM227A, FAM227B, FAM234B, FAM241A, FAM241B, FAM24A, FAM24B, FAM25G, FAM27B, FAM27C, FAM32A, FAM3A, FAM3B, FAM3C, FAM47B, FAM47E, FAM50A,
FAM53A, FAM53B, FAM53C, FAM76A, FAM78A, FAM78B, FAM81B, FAM86B1, FAM86B2, FAM89A, FAM89B, FAM91A1, FAM9A, FAM9B, FANCB, FANCC, FANCE, FANCG, FANCI, FANCL, FANK1, FAP, FAR1, FAR2, FARP2,
FARS2, FARSB, FASLG, FASN, FASTK, FASTKD1, FASTKD4, FASTKD5, FAT1, FAT2, FAT3, FAT4, FAU, FAXC, FAXDC2, FBF1, FBH1, FBLN1, FBLN5, FBLN7, FBN1, FBN3, FBP1, FBRS, FBXL13,
FBXL14, FBXL16, FBXL17, FBXL20, FBXL22, FBXL3, FBXL4, FBXL8, FBXO16, FBXO24, FBXO27, FBXO31, FBXO33, FBXO38, FBXO43, FBXO45, FBXO5, FBXO6, FBXO7, FBXO8, FBXW10, FBXW10B, FBXW12, FBXW4, FBXW5,
FBXW7, FBXW8, FCAR, FCER1A, FCER1G, FCER2, FCF1, FCGR2A, FCHO1, FCHO2, FCHSD1, FCHSD2, FCRL2, FCRL5, FCRLA, FCRLB, FCSK, FDFT1, FDPS, FDX1, FDXR, FECH, FEM1A, FEM1B, FEM1C,
FEN1, FER, FER1L6, FERMT1, FERMT2, FERRY3, FES, FETUB, FEZ1, FEZ2, FFAR3, FFAR4, FGB, FGD3, FGD4, FGD5, FGD6, FGF1, FGF10, FGF13, FGF17, FGF19, FGF2, FGF3, FGF5,
FGF7, FGFBP2, FGFR1, FGFR1OP2, FGFR2, FGFR4, FGFRL1, FGL1, FGL2, FH, FHIP1A, FHIP1B, FHIP2A, FHIP2B, FHIT, FHL1, FHL2, FHL3, FHL5, FHOD1, FHOD3, FIBCD1, FIBIN, FIBP, FICD,
FIG4, FIGN, FIGNL1, FILIP1L, FIMP1, FIP1L1, FIRRM, FIS1, FITM1, FJX1, FKBP10, FKBP14, FKBP15, FKBP2, FKBP3, FKBP4, FKBP5, FKBP7, FKBP8, FKBP9, FKSG49, FKTN, FLACC1, FLAD1, FLCN,
FLG2, FLII, FLNA, FLNB, FLNC, FLOT2, FLRT1, FLRT3, FLT1, FLT3, FLT3LG, FLVCR1, FLVCR2, FLYWCH1, FMC1, FMN2, FMNL1, FMNL2, FMNL3, FMO1, FMO2, FMO4, FMR1, FN1, FN3K,
FN3KRP, FNBP1, FNDC1, FNDC11, FNDC3A, FNDC3B, FNDC4, FNDC5, FNDC7, FNDC9, FNIP1, FNIP2, FNTA, FOLH1, FOSL2, FOXA1, FOXA2, FOXA3, FOXC1, FOXD3, FOXD4, FOXD4L1, FOXD4L3, FOXD4L4, FOXD4L5,
FOXD4L6, FOXH1, FOXJ2, FOXK2, FOXM1, FOXN1, FOXN3, FOXO1, FOXO3, FOXO4, FOXP1, FOXP2, FOXP4, FOXRED1, FOXRED2, FOXS1, FPGS, FRA10AC1, FRAS1, FRAT1, FREM2, FRG2, FRG2B, FRG2C, FRK,
FRMD1, FRMD4B, FRMD5, FRMD6, FRMD7, FRMD8, FRMPD1, FRMPD4, FRRS1, FRS3, FRY, FRYL, FRZB, FSAF1, FSCB, FSCN1, FSD1L, FSD2, FSIP1, FSIP2, FST, FSTL1, FSTL3, FSTL4, FSTL5,
FTCD, FTH1, FTL, FTMT, FTO, FTSJ1, FTSJ3, FUBP1, FUBP3, FUCA1, FUCA2, FUNDC1, FUOM, FURIN, FUS, FUT2, FUT3, FUT4, FUT5, FUT6, FUT8, FUZ, FXN, FXR1, FXR2,
FXYD2, FXYD4, FXYD5, FXYD6, FYB1, FYB2, FYCO1, FYN, FZD1, FZD10, FZD2, FZD3, FZD4, FZD6, FZD8, G3BP1, G3BP2, G5E942, G5E958, G5E9X9, G6PC1, G6PD, GAA, GAB2, GAB3,
GAB4, GABARAPL3, GABBR2, GABPA, GABPB1, GABPB2, GABRA2, GABRA4, GABRA6, GABRB1, GABRE, GABRG3, GABRP, GABRQ, GABRR2, GAD2, GADD45B, GADD45GIP1, GADL1, GAK, GAL, GAL3ST1, GAL3ST4, GALE, GALK1,
GALK2, GALNS, GALNT1, GALNT10, GALNT11, GALNT12, GALNT14, GALNT15, GALNT18, GALNT2, GALNT3, GALNT5, GALNT6, GALNT7, GALNT8, GALNTL6, GALP, GALR2, GALT, GANAB, GANC, GAPDH, GAPT, GAPVD1, GAR1,
GAREM1, GARIN1B, GARIN2, GARIN3, GARIN4, GARIN5A, GARIN5B, GARIN6, GARNL3, GARRE1, GARS1, GART, GAS1, GAS2L3, GASK1A, GATA1, GATA2, GATA3, GATA4, GATA6, GATAD1, GATAD2A, GATAD2B, GATB, GATC,
GATD1, GBA1, GBA2, GBE1, GBF1, GBGT1, GBP2, GBP3, GBP4, GBP5, GBP7, GC, GCA, GCAT, GCC1, GCC2, GCDH, GCG, GCH1, GCK, GCLC, GCLM, GCM2, GCN1, GCNT2,
GCNT3, GCNT4, GCNT7, GCSAML, GCSH, GDA, GDAP1, GDAP2, GDE1, GDF10, GDF5, GDI1, GDI2, GDNF, GDPD2, GDPD3, GEM, GEMIN2, GEMIN5, GEMIN6, GEMIN8, GEN1, GET1, GET3, GET4,
GFER, GFI1, GFM1, GFM2, GFOD1, GFOD2, GFPT2, GFRA1, GFRA2, GFRA3, GFRAL, GFUS, GGA1, GGA2, GGA3, GGCT, GGCX, GGH, GGN, GGNBP1, GGNBP2, GGPS1, GGT2P, GGT6, GGT7,
GHDC, GHITM, GID4, GID8, GIGYF1, GIGYF2, GIMAP1, GIMAP2, GIMAP5, GIMAP6, GIMAP7, GIMAP8, GIN1, GINM1, GINS1, GINS2, GINS4, GIPC1, GIPC2, GIPC3, GIPR, GIT1, GIT2, GJA1, GJA10,
GJA5, GJA9, GJB1, GJB2, GJB5, GJB6, GJC3, GJD3, GJD4, GKAP1, GLA, GLB1, GLB1L2, GLCCI1, GLCE, GLE1, GLG1, GLI1, GLI2, GLI3, GLIPR1, GLIPR1L2, GLIPR2, GLIS1, GLIS3,
GLMN, GLMP, GLO1, GLOD4, GLOD5, GLP2R, GLRA1, GLRB, GLRX, GLRX2, GLRX3, GLRX5, GLS2, GLT1D1, GLT6D1, GLT8D1, GLTP, GLUD1, GLUD2, GLUL, GLYATL2, GLYATL3, GLYCTK, GLYR1, GM2A,
GMCL1, GMDS, GMEB1, GMEB2, GMFB, GMFG, GMIP, GMNC, GMNN, GMPPB, GMPR, GMPR2, GNA11, GNA12, GNA13, GNA14, GNA15, GNAI1, GNAI2, GNAL, GNAO1, GNAQ, GNAS, GNAT2, GNAZ,
GNB1, GNB1L, GNB2, GNB3, GNB4, GNB5, GNE, GNG11, GNG12, GNG2, GNG5, GNG5B, GNL3, GNL3L, GNMT, GNPDA1, GNPDA2, GNPNAT1, GNPTAB, GNPTG, GNRH1, GNS, GOLGA1, GOLGA2, GOLGA3,
GOLGA4, GOLGA5, GOLGA6L1, GOLGA6L6, GOLGA7, GOLGA7B, GOLGB1, GOLIM4, GOLM1, GOLM2, GOLPH3, GOLPH3L, GOLT1B, GON7, GOPC, GORAB, GORASP2, GOSR1, GOSR2, GOT1L1, GOT2, GP6, GPA33, GPALPP1, GPAM,
GPAT3, GPAT4, GPATCH1, GPATCH11, GPATCH2, GPATCH2L, GPATCH3, GPATCH4, GPATCH8, GPBAR1, GPBP1, GPBP1L1, GPC1, GPC2, GPC3, GPC4, GPC5, GPC6, GPCPD1, GPD1, GPD1L, GPD2, GPER1, GPHN, GPI,
GPIHBP1, GPKOW, GPLD1, GPM6B, GPN3, GPNMB, GPR101, GPR107, GPR132, GPR135, GPR137B, GPR137C, GPR139, GPR143, GPR150, GPR153, GPR155, GPR156, GPR160, GPR161, GPR173, GPR174, GPR176, GPR179, GPR18,
GPR180, GPR183, GPR19, GPR21, GPR22, GPR27, GPR3, GPR31, GPR34, GPR39, GPR4, GPR45, GPR50, GPR61, GPR62, GPR63, GPR78, GPR82, GPR83, GPR84, GPR88, GPRASP1, GPRASP2, GPRC5A, GPRC5B,
GPRC5C, GPRIN1, GPRIN2, GPRIN3, GPSM1, GPSM2, GPT, GPX1, GPX3, GPX4, GRAMD1A, GRAMD1B, GRAMD1C, GRAMD2A, GRAMD2B, GRAMD4, GRAP, GRAP2, GRB10, GRB14, GRB2, GREB1, GREB1L, GREM1, GREM2,
GRHL1, GRHL2, GRHPR, GRIA2, GRIA3, GRID2, GRID2IP, GRIK1, GRIK1-AS2, GRIK2, GRIK3, GRIN1, GRIN2C, GRIN2D, GRINA, GRIP1, GRIPAP1, GRK2, GRK3, GRK4, GRK5, GRK6, GRM1, GRM4, GRM5,
GRM8, GRN, GRP, GRPEL1, GRPEL2, GRSF1, GRTP1, GRWD1, GRXCR1, GRXCR2, GSAP, GSC2, GSDMA, GSDMB, GSDMD, GSDME, GSG1L, GSK3A, GSK3B, GSKIP, GSN, GSPT1, GSPT2, GSR, GSTA1,
GSTA2, GSTA3, GSTA4, GSTA5, GSTCD, GSTK1, GSTM1, GSTM2, GSTM3, GSTM4, GSTM5, GSTO2, GSTP1, GSTT1, GSTZ1, GSX1, GTF2A1, GTF2B, GTF2E1, GTF2E2, GTF2F1, GTF2F2, GTF2H1, GTF2H3, GTF2I,
GTF2IRD1, GTF3A, GTF3C1, GTF3C2, GTF3C6, GTPBP1, GTPBP10, GTPBP2, GTPBP3, GTPBP4, GTPBP8, GTSE1, GTSF1, GTSF1L, GUCA1B, GUCA1C, GUCD1, GUCY1A1, GUCY1A2, GUCY1B1, GUCY2C, GUCY2F, GUF1, GUK1, GULP1,
GUSB, GYG2, GYS1, GYS2, GZF1, GZMA, GZMM, H0Y6Q5, H1-0, H1-1, H1-10, H1-2, H1-3, H1-4, H1-5, H1-7, H1-8, H2AC1, H2AC12, H2AC14, H2AC17, H2AC19, H2AC20, H2AC21, H2AC25,
H2AC6, H2AC7, H2AC8, H2AP, H2AX, H2AZ1, H2AZ2, H2BC1, H2BC11, H2BC12, H2BC13, H2BC14, H2BC15, H2BC17, H2BC18, H2BC21, H2BC26, H2BC3, H2BC5, H2BC7, H2BC9, H2BW1, H2BW2, H3-3A, H3-4,
H3-5, H3BQZ7, H3C10, H3C15, H4C13, H4C7, H6PD, H7BYR5, H7C2C1, HABP2, HABP4, HACD1, HACD2, HACD3, HACL1, HADH, HADHA, HADHB, HAGH, HAL, HAND1, HAND2, HAO1, HAO2, HAP1,
HAPLN3, HAPLN4, HARBI1, HARS1, HARS2, HAS1, HAS3, HASPIN, HAT1, HAUS1, HAUS2, HAUS3, HAUS4, HAUS5, HAUS6, HAUS7, HAUS8, HAVCR2, HAX1, HBA1, HBP1, HBS1L, HCAR2, HCFC1, HCFC1R1,
HCFC2, HCK, HCN3, HCRT, HDAC1, HDAC10, HDAC2, HDAC3, HDAC4, HDAC5, HDAC6, HDAC8, HDAC9, HDC, HDDC2, HDDC3, HDGF, HDGFL2, HDGFL3, HDHD2, HDHD3, HDHD5, HDLBP, HDX, HEATR1,
HEATR3, HEATR4, HEATR5B, HEATR6, HEATR9, HEBP1, HEBP2, HECTD1, HECTD2, HECTD3, HECTD4, HECW1, HECW2, HELLS, HELQ, HELT, HELZ, HEMK1, HEMK2, HENMT1, HEPACAM2, HEPH, HEPN1, HERC2, HERC3,
HERPUD1, HERPUD2, HES2, HES3, HES6, HESX1, HEXA, HEXD, HEXIM1, HEXIM2, HEY2, HFE, HFM1, HGF, HGH1, HGS, HGSNAT, HHIP, HHIPL1, HHLA2, HIBADH, HIBCH, HIC1, HIC2, HIF1A,
HIF1AN, HIF3A, HIGD1A, HIGD2A, HIGD2B, HILPDA, HINT1, HINT2, HINT3, HIP1, HIP1R, HIPK1, HIPK2, HIPK3, HIRIP3, HIVEP1, HIVEP2, HIVEP3, HJURP, HK1, HK2, HKDC1, HLA-DRB5, HLCS, HLX,
HMCES, HMCN2, HMG20A, HMGA1, HMGA2, HMGB1, HMGB2, HMGCL, HMGCLL1, HMGCR, HMGCS1, HMGCS2, HMGN1, HMGN2, HMGN3, HMGN5, HMGXB3, HMGXB4, HMMR, HMOX2, HMX2, HNF1A, HNF4A, HNMT, HNRNPA0,
HNRNPA2B1, HNRNPA3, HNRNPAB, HNRNPC, HNRNPD, HNRNPDL, HNRNPF, HNRNPH1, HNRNPK, HNRNPL, HNRNPLL, HNRNPM, HNRNPR, HNRNPU, HNRNPUL1, HNRNPUL2, HOATZ, HOGA1, HOMER2, HOMER3, HOMEZ, HOOK1, HOOK2, HOOK3, HOXA1,
HOXA11, HOXA3, HOXA4, HOXA5, HOXA6, HOXA9, HOXB3, HOXB6, HOXB9, HOXC10, HOXC11, HOXC5, HOXC8, HOXD12, HP1BP3, HPCA, HPCAL1, HPD, HPDL, HPF1, HPGDS, HPN, HPRT1, HPS1, HPS3,
HPS4, HPS5, HPS6, HPSE, HRAS, HRG, HRH4, HRK, HRNR, HROB, HS1BP3, HS2ST1, HS3ST1, HS3ST5, HS6ST2, HSBP1, HSBP1L1, HSCB, HSD11B2, HSD17B10, HSD17B12, HSD17B2, HSD17B4, HSD17B6, HSD17B7,
HSDL2, HSDL2-AS1, HSF1, HSF5, HSFX2, HSP90AA1, HSP90AB1, HSP90B1, HSPA12A, HSPA12B, HSPA13, HSPA14, HSPA2, HSPA4, HSPA5, HSPA6, HSPA8, HSPA9, HSPB1, HSPB2, HSPB6, HSPB7, HSPB8, HSPBAP1, HSPBP1,
HSPD1, HSPE1, HSPG2, HSPH1, HTATIP2, HTATSF1, HTR1A, HTR1D, HTR1E, HTR2B, HTR2C, HTR3B, HTR4, HTR5A, HTR7, HTRA1, HTRA2, HTRA3, HTT, HUNK, HUS1, HUWE1, HYAL1, HYAL2, HYAL4,
HYCC1, HYCC2, HYDIN, HYI, HYKK, HYLS1, HYPK, I3L0A6, I3L0F6, I3L0H9, I3L2F9, IARS1, IARS2, IBA57, IBA57-DT, IBTK, ICA1, ICA1L, ICAM1, ICAM5, ICE1, ICE2, ICMT, ICOS, ICOSLG,
ID1, ID2, ID3, ID4, IDE, IDH1, IDH2, IDH3A, IDH3B, IDH3G, IDI1, IDI2, IDNK, IDO1, IER3IP1, IER5, IFFO2, IFI30, IFI44L, IFIH1, IFIT1, IFIT3, IFITM1, IFITM2, IFITM3,
IFITM5, IFNAR1, IFNB1, IFNE, IFNGR1, IFNGR2, IFNL2, IFNLR1, IFRD1, IFRD2, IFT122, IFT140, IFT20, IFT22, IFT25, IFT38, IFT43, IFT46, IFT54, IFT56, IFT57, IFT74, IFT80, IFT81, IFT88,
IFTAP, IGBP1, IGDCC3, IGDCC4, IGF1R, IGF2, IGF2BP2, IGF2BP3, IGF2R, IGFALS, IGFBP3, IGFBP6, IGFBP7, IGFL2, IGIP, IGLON5, IGSF1, IGSF10, IGSF22, IGSF23, IGSF6, IGSF9, IGSF9B, IHH, IK,
IKBIP, IKBKB, IKBKE, IKBKE-AS1, IKBKG, IKZF2, IKZF3, IKZF4, IKZF5, IL10, IL10RB, IL11RA, IL12A, IL12RB2, IL13, IL13RA1, IL15, IL15RA, IL17RC, IL17RD, IL17RE, IL18BP, IL18R1, IL18RAP, IL1A,
IL1R1, IL1R2, IL1RAP, IL1RAPL1, IL1RAPL2, IL2, IL20, IL20RA, IL20RB, IL21R, IL22RA2, IL23A, IL23R, IL24, IL25, IL27, IL31, IL32, IL33, IL33R, IL36A, IL36B, IL36R, IL36RN, IL37,
IL3RA, IL40, IL4I1, IL4R, IL5, IL5RA, IL6, IL6ST, IL7, IL7R, IL9R, ILDR1, ILDR2, ILF2, ILK, ILKAP, ILRUN, IMMP1L, IMMP2L, IMMT, IMPA1, IMPACT, IMPDH1, IMPDH2, INA,
INAVA, INCA1, INCENP, INF2, ING1, ING2, ING4, ING5, INHA, INHBB, INIP, INKA2, INO80C, INO80D, INO80E, INPP4A, INPP4B, INPP5A, INPP5B, INPP5D, INPP5K, INPPL1, INSC, INSIG2, INSM2,
INSR, INSRR, INSYN1, INSYN2B, INTS1, INTS10, INTS11, INTS12, INTS14, INTS15, INTS4, INTS6, INTS6L, INTS8, INTU, IP6K1, IP6K2, IPCEF1, IPMK, IPO13, IPO4, IPO5, IPO7, IPO8, IPO9,
IPPK, IQCB1, IQCC, IQCE, IQCH, IQCJ, IQCK, IQGAP1, IQGAP2, IQGAP3, IQSEC1, IQSEC2, IQUB, IRAG1, IRAK1, IRAK1BP1, IRAK2, IRAK3, IRAK4, IREB2, IRF1, IRF2, IRF2BP1, IRF2BP2, IRF2BPL,
IRF3, IRF4, IRF7, IRF8, IRF9, IRGC, IRGQ, IRS1, IRS2, IRS4, IRX1, IRX2, IRX6, ISCA2, ISCU, ISG20L2, ISLR, ISM1, ISM2, ISOC1, ISOC2, IST1, ISX, ISY1, ISYNA1,
ITCH, ITFG1, ITFG2, ITGA1, ITGA11, ITGA2, ITGA2B, ITGA3, ITGA6, ITGA7, ITGA9, ITGAD, ITGAV, ITGB1, ITGB3BP, ITGB4, ITGB5, ITGB6, ITGB7, ITGB8, ITGBL1, ITIH1, ITIH3, ITIH5, ITIH6,
ITLN1, ITM2A, ITM2B, ITPA, ITPKA, ITPKC, ITPR1, ITPR2, ITPR3, ITPRID1, ITPRIPL1, ITSN1, IVD, IVNS1ABP, IWS1, IZUMO2, IZUMO3, IZUMO4, JADE1, JADE2, JAG1, JAG2, JAK2, JAKMIP1, JAKMIP2,
JAKMIP3, JAM3, JAML, JARID2, JAZF1, JCAD, JCHAIN, JDP2, JHY, JKAMP, JMJD1C, JMJD4, JMJD6, JMY, JOSD1, JPH1, JPH2, JPH3, JPT1, JPT2, JRKL, JSRP1, JTB, JUN, JUNB,
JUND, JUP, KAAG1, KALRN, KANK1, KANK2, KANK3, KANK4, KANSL1, KANSL1L, KANSL2, KANSL3, KARS1, KASH5, KAT2A, KAT2B, KAT5, KAT6A, KAT6B, KAT7, KATNA1, KATNAL1, KATNAL2, KATNB1, KATNBL1,
KATNIP, KAZALD1, KAZN, KBTBD11, KBTBD13, KBTBD2, KBTBD3, KBTBD4, KBTBD6, KBTBD7, KBTBD8, KCMF1, KCNA1, KCNA10, KCNA2, KCNA4, KCNA5, KCNA6, KCNAB1, KCNAB2, KCNB1, KCNC1, KCNC2, KCNC4, KCND2,
KCND3, KCNE3, KCNE4, KCNE5, KCNF1, KCNG1, KCNG2, KCNH2, KCNH3, KCNH5, KCNH6, KCNH7, KCNIP1, KCNIP4, KCNJ10, KCNJ12, KCNJ13, KCNJ15, KCNJ16, KCNJ2, KCNJ4, KCNJ5, KCNJ5-AS1, KCNJ6, KCNJ8,
KCNK1, KCNK16, KCNK18, KCNK6, KCNMA1, KCNMB1, KCNMB2, KCNMB3, KCNN2, KCNN3, KCNN4, KCNQ1, KCNQ3, KCNQ4, KCNQ5, KCNRG, KCNS2, KCNS3, KCNT2, KCNV2, KCTD10, KCTD11, KCTD13, KCTD14, KCTD16,
KCTD17, KCTD18, KCTD19, KCTD20, KCTD3, KCTD4, KCTD9, KDELR1, KDELR2, KDF1, KDM1A, KDM2A, KDM3B, KDM4A, KDM4E, KDM5A, KDM5B, KDM5D, KDM6A, KDM6B, KDM7A, KDM8, KDSR, KEAP1, KEL,
KERA, KGD4, KHDC3L, KHDC4, KHDRBS1, KHDRBS2, KHDRBS3, KHK, KHSRP, KIAA0087, KIAA0232, KIAA0319, KIAA0513, KIAA0586, KIAA0753, KIAA0825, KIAA0930, KIAA1143, KIAA1191, KIAA1217, KIAA1328, KIAA1549, KIAA1549L, KIAA1586, KIAA1614,
KIAA1671, KIAA1755, KIAA1958, KIAA2013, KICS2, KIDINS220, KIF11, KIF12, KIF13A, KIF13B, KIF14, KIF15, KIF16B, KIF17, KIF18A, KIF18B, KIF19, KIF1A, KIF1B, KIF1C, KIF20A, KIF20B, KIF21A, KIF21B, KIF22,
KIF23, KIF24, KIF25, KIF26A, KIF26B, KIF2A, KIF2B, KIF2C, KIF3B, KIF4A, KIF4B, KIF5A, KIF5B, KIF5C, KIF6, KIF7, KIF9, KIFAP3, KIFBP, KIFC2, KIN, KIR3DX1, KIRREL3, KIT, KITLG,
KLB, KLC1, KLC2, KLC3, KLC4, KLF1, KLF14, KLF16, KLF17, KLF3, KLF5, KLF6, KLF7, KLF9, KLHDC1, KLHDC10, KLHDC2, KLHDC3, KLHDC4, KLHDC7B, KLHDC8A, KLHDC8B, KLHDC9, KLHL11, KLHL13,
KLHL14, KLHL15, KLHL18, KLHL20, KLHL25, KLHL26, KLHL31, KLHL33, KLHL34, KLHL35, KLHL36, KLHL38, KLHL40, KLHL41, KLHL5, KLHL6, KLHL7, KLHL8, KLHL9, KLK10, KLK13, KLK14, KLK5, KLKB1, KLRB1,
KLRC3, KLRC4, KLRG2, KM-PA-2, KMO, KMT2A, KMT5B, KMT5C, KNOP1, KNSTRN, KNTC1, KPNA1, KPNA4, KPNA5, KPNA6, KPNA7, KPNB1, KPTN, KRABD1, KRABD2, KRABD3, KREMEN2, KRI1, KRR1, KRT10,
KRT13, KRT14, KRT15, KRT17, KRT18, KRT19, KRT20, KRT222, KRT23, KRT24, KRT37, KRT38, KRT40, KRT5, KRT6A, KRT6B, KRT6C, KRT7, KRT73, KRT74, KRT75, KRT76, KRT79, KRT8, KRT80,
KRT82, KRT83, KRT86, KRT9, KRTAP2-1, KRTAP2-2, KRTAP2-3, KRTAP20-4, KRTAP21-3, KRTAP22-2, KRTAP23-1, KRTAP24-1, KRTAP27-1, KRTAP8-1, KRTCAP3, KSR1, KTI12, KTN1, KXD1, KY, KYAT1, KYAT3, L1CAM, L1TD1, L3HYPDH,
LACC1, LACTB, LACTB2, LAD1, LAGE3, LAIR1, LAMA1, LAMA2, LAMA3, LAMA4, LAMB1, LAMB2, LAMB3, LAMB4, LAMC1, LAMC2, LAMP1, LAMP2, LAMP5, LAMTOR1, LAMTOR2, LAMTOR3, LAMTOR4, LAMTOR5, LANCL1,
LANCL2, LAP3, LAPTM4A, LAPTM4B, LARGE1, LARP1, LARP1B, LARP4, LARP4B, LARP6, LARP7, LARS1, LARS2, LAS1L, LASP1, LATS1, LATS2, LAX1, LAYN, LBH, LBP, LCA5, LCAT, LCLAT1, LCMT1,
LCMT2, LCN12, LCN8, LCNL1, LCOR, LCORL, LDAF1, LDAH, LDB1, LDB2, LDHA, LDHAL6A, LDHAL6B, LDHB, LDHD, LDLR, LDLRAD2, LDLRAD3, LDLRAD4, LDLRAP1, LDOC1, LEAP2, LEF1, LEFTY1, LEFTY2,
LELP1, LEMD1, LEMD2, LEMD3, LENEP, LENG1, LENG8, LEO1, LEP, LETM1, LETM2, LEUTX, LFNG, LGALS1, LGALS12, LGALS3, LGALS3BP, LGALS7, LGALS8, LGALS9, LGALS9B, LGALS9C, LGALSL, LGI1, LGI3,
LGI4, LGMN, LGR4, LGR5, LGR6, LGSN, LHCGR, LHFPL2, LHFPL4, LHX1, LHX5, LHX6, LHX9, LIAS, LIAT1, LIF, LIFR, LIG1, LIG3, LIG4, LILRA4, LILRA5, LILRB5, LIMA1, LIME1,
LIMK1, LIMK2, LIMS1, LIN54, LIN7C, LIN9, LINC01545, LINC01546, LINC01548, LINC01549, LINC01553, LINC01555, LINC01556, LINC01558, LINC01560, LINC01561, LINC01565, LINC01588, LINC01599, LINC01600, LINC01620, LINC02691, LINC02693, LINC02694, LINC02868,
LINC02871, LINC02875, LINC02897, LINC02898, LINC02902, LINC02903, LINC02907, LINC02914, LINC03042, LINC03122, LINGO2, LINGO4, LINS1, LIPC, LIPE, LIPH, LIPI, LIPJ, LIPK, LIPN, LIPT1, LIPT2, LITAF, LIX1, LIX1L,
LKAAEAR1, LL0XNC01-19D8, LLGL1, LLGL2, LMAN1, LMAN1L, LMAN2L, LMBR1, LMBRD1, LMBRD2, LMCD1, LMF2, LMLN, LMNA, LMNB1, LMNB2, LMNTD1, LMNTD2, LMO2, LMO4, LMOD1, LMOD2, LMTK2, LMTK3, LMX1A,
LNPEP, LNPK, LNX1, LNX2, LOC100128264, LOC100128374, LOC100131514, LOC100132247, LOC100288332, LOC100288336, LOC100506127, LOC100506302, LOC100652824, LOC100653515, LOC100996378, LOC100996643, LOC101059935, LOC101060360, LOC101060440, LOC152586, LOC285095, LOC388813, LOC389603, LOC400891, LOC728741,
LOC728763, LOC729974, LOC81691, LOH12CR2, LONP1, LONP2, LONRF1, LOXHD1, LOXL2, LOXL4, LPA, LPAR2, LPAR3, LPAR5, LPAR6, LPCAT1, LPCAT2, LPCAT4, LPIN1, LPIN2, LPP, LPXN, LRAT, LRATD2, LRBA,
LRCH1, LRCH2, LRCH3, LRCH4, LRFN2, LRFN3, LRFN4, LRG1, LRGUK, LRIG1, LRIG3, LRIT2, LRIT3, LRMDA, LRP1, LRP12, LRP2, LRP2BP, LRP4, LRP5, LRP5L, LRP6, LRPAP1, LRPPRC, LRRC1,
LRRC10, LRRC14, LRRC14B, LRRC15, LRRC17, LRRC19, LRRC2, LRRC20, LRRC25, LRRC26, LRRC27, LRRC28, LRRC3, LRRC31, LRRC37B, LRRC39, LRRC3B, LRRC41, LRRC42, LRRC43, LRRC45, LRRC46, LRRC47, LRRC49, LRRC4B,
LRRC4C, LRRC52, LRRC53, LRRC55, LRRC56, LRRC57, LRRC58, LRRC59, LRRC61, LRRC63, LRRC66, LRRC69, LRRC7, LRRC71, LRRC72, LRRC73, LRRC74A, LRRC75A, LRRC75B, LRRC8A, LRRC8B, LRRC8C, LRRC8D, LRRC9, LRRCC1,
LRRFIP1, LRRFIP2, LRRIQ1, LRRIQ3, LRRIQ4, LRRK1, LRRK2, LRRN1, LRRN2, LRRN3, LRRN4, LRRN4CL, LRRTM1, LRRTM3, LRSAM1, LRTM1, LRTM2, LRTM3, LRWD1, LSG1, LSM10, LSM11, LSM12, LSM14B, LSM4,
LSM5, LSM6, LSM7, LSMEM1, LSR, LSS, LST1, LTA4H, LTAP1, LTB4R2, LTBP4, LTN1, LTO1, LTV1, LUC7L, LUC7L2, LUC7L3, LUM, LURAP1, LUZP1, LXN, LY6E, LY6G5B, LY75-CD302, LY86,
LYAR, LYG1, LYG2, LYLDT1, LYPD2, LYPD5, LYPD6B, LYPLAL1, LYRM4, LYRM7, LYRM9, LYSMD2, LYSMD3, LYSMD4, LYVE1, LYZL4, LZIC, LZTFL1, LZTS1, LZTS2, LZTS3, M1AP, M6PR, MAB21L3, MAB21L4,
MACC1, MACF1, MACO1, MACROD1, MACROD2, MACROH2A1, MACROH2A2, MAD1L1, MAD2L1, MADD, MAEL, MAF, MAF1, MAFB, MAFF, MAFG, MAG, MAGEA11, MAGEA4, MAGEA8, MAGEB1, MAGEB10, MAGEB16, MAGEB17, MAGEB18,
MAGEB4, MAGEB5, MAGEC1, MAGED2, MAGED4B, MAGEE1, MAGEE2, MAGEF1, MAGEH1, MAGI1, MAGI2, MAGIX, MAGOH, MAGOHB, MAGT1, MAK, MAK16, MALSU1, MAMDC2, MAMDC4, MAML1, MAML2, MAML3, MAMLD1, MAN1A1,
MAN1A2, MAN1B1, MAN2A1, MAN2A2, MAN2B1, MAN2C1, MANBA, MANF, MANSC1, MANSC4, MAOA, MAOB, MAP10, MAP1B, MAP1LC3B, MAP1LC3B2, MAP1S, MAP2K1, MAP2K2, MAP2K3, MAP2K4, MAP2K5, MAP2K6, MAP2K7, MAP3K1,
MAP3K10, MAP3K11, MAP3K12, MAP3K13, MAP3K15, MAP3K19, MAP3K2, MAP3K20, MAP3K21, MAP3K3, MAP3K4, MAP3K6, MAP3K7, MAP3K7CL, MAP3K8, MAP3K9, MAP4, MAP4K2, MAP4K5, MAP6D1, MAP7, MAP7D2, MAP9, MAPDA, MAPK1,
MAPK11, MAPK12, MAPK13, MAPK14, MAPK15, MAPK3, MAPK4, MAPK6, MAPK7, MAPK8, MAPK8IP1, MAPK8IP2, MAPK8IP3, MAPK9, MAPKAP1, MAPKAPK2, MAPKAPK5, MAPKBP1, MAPRE1, MAPRE2, MAPT, MARCHF1, MARCHF10, MARCHF2, MARCHF4,
MARCHF5, MARCHF6, MARCHF7, MARCHF8, MARCKS, MARCKSL1, MARF1, MARK2, MARK3, MARK4, MARS1, MARVELD2, MARVELD3, MAS1, MASP2, MAST1, MAST2, MAST3, MAST4, MASTL, MAT2A, MAT2B, MATCAP1, MATCAP2, MATN2,
MATR3, MAU2, MAVS, MAX, MAZ, MB21D2, MBD1, MBD2, MBD3, MBD4, MBD5, MBD6, MBIP, MBLAC2, MBNL1, MBOAT2, MBTD1, MBTPS1, MBTPS2, MC4R, MC5R, MCAM, MCAT, MCC, MCCC1,
MCCC2, MCEE, MCF2L2, MCFD2, MCHR1, MCIDAS, MCL1, MCM2, MCM3, MCM3AP, MCM4, MCM5, MCM6, MCM7, MCM9, MCMBP, MCOLN1, MCOLN2, MCOLN3, MCPH1, MCRIP1, MCRIP2, MCRS1, MCTP2, MCU,
MCUB, MCUR1, MDFI, MDFIC, MDGA2, MDH1, MDH1B, MDH2, MDM2, MDM4, MDN1, MDP1, ME2, ME3, MEAF6, MEAK7, MECP2, MECR, MED1, MED10, MED11, MED12, MED13L, MED15, MED16,
MED19, MED20, MED21, MED26, MED27, MED28, MED31, MED4, MED6, MED8, MEF2A, MEF2C, MEF2D, MEGF10, MEGF11, MEGF6, MEGF9, MEI1, MEIG1, MEIOB, MEIOC, MEIS1, MEIS2, MEIS3, MELK,
MELTF, MEOX1, MEP1A, MEPCE, MERTK, MESD, MEST, MET, METAP1, METAP1D, METAP2, METRN, METTL13, METTL14, METTL15, METTL16, METTL18, METTL21A, METTL21C, METTL22, METTL24, METTL25, METTL25B, METTL27, METTL3,
METTL4, METTL5, METTL6, METTL8, METTL9, MEX3C, MEX3D, MFAP1, MFAP3, MFAP3L, MFF, MFGE8, MFHAS1, MFN1, MFN2, MFNG, MFRP, MFSD11, MFSD12, MFSD2A, MFSD6, MFSD6L, MFSD8, MGA, MGAT2,
MGAT3, MGAT4A, MGAT4C, MGAT5, MGAT5B, MGLL, MGME1, MGMT, MGP, MGRN1, MGST1, MIA2, MIA3, MIB1, MIB2, MICAL1, MICAL2, MICALL1, MICALL2, MICOS10, MICOS13, MICU1, MICU2, MICU3, MID1IP1,
MIDEAS, MIDN, MIEF1, MIEN1, MIER1, MIER2, MIER3, MIF, MIF4GD, MIGA1, MIGA2, MIMS1, MIMS2, MINAR1, MINAR2, MINDY1, MINDY2, MINDY3, MINK1, MINPP1, MIOS, MIPEP, MIPOL1, MIR1-1HG, MIR1915HG
